Organism: Homo sapiens
Source: miEAA, miRTarBase mature

microRNAs (9):
hsa-miR-106a-5p hsa-miR-106b-5p hsa-miR-17-5p hsa-miR-192-5p hsa-miR-20a-5p hsa-miR-32-5p hsa-miR-335-5p hsa-miR-92a-3p hsa-miR-92b-3p

microRNA set: RBL2
